Prostaglandin receptor (PTGR)
Therapeutic Target Database, successful target



Drugs by highest clinical status
Approved: Unoprostone (modulator); Bimatoprost (modulator)
Phase 3: Iclaprim (modulator)
Phase 2: JB991 (agonist)
Discontinued in Phase 3: Taprostene (modulator)
Discontinued in Phase 2: ZD-4953 (modulator); TEI-6122 (modulator)
Terminated: YP-009 (agonist); YP-008 (inhibitor)
Investigative: IP-1200 (modulator)
